microglial cell activation
Mus musculus, miEAA, miRPathDB GO Biological process mature

microRNAs (2):
mmu-miR-1948-3p mmu-miR-568
